Organism: Mus musculus
Source: Mouse Genome Informatics, Mammalian Phenotype annotations of single-gene genotypes

Genes whose perturbation gives this phenotype (2):
- Wwox (WW domain-containing oxidoreductase): Wwox<tm1Ria>/Wwox<tm1Ria> PMID:18974271
- Sgpl1 (sphingosine phosphate lyase 1): Sgpl1<Gt(ROSA)78Sor>/Sgpl1<Gt(ROSA)78Sor> PMID:19056881

Phenotype: decreased theca cell number
fewer than normal numbers of cells in the sheath of stroma surrounding a secondary ovarian follicle
Identifier: MP:0009370
Synonyms: decreased number of thecal cells; decreased thecal cell number; reduced thecal cell number
Parent terms: is a abnormal theca cell number
